# TLDC1

Organism: Homo sapiens
Source: miEAA, miRTarBase mature

microRNAs (34):
- hsa-miR-1228-3p
- hsa-miR-150-5p
- hsa-miR-181a-5p
- hsa-miR-181b-5p
- hsa-miR-181c-5p
- hsa-miR-181d-5p
- hsa-miR-2116-3p
- hsa-miR-26b-3p
- hsa-miR-30a-5p
- hsa-miR-342-3p
- hsa-miR-377-3p
- hsa-miR-4262
- hsa-miR-4326
- hsa-miR-4438
- hsa-miR-4524b-3p
- hsa-miR-4713-5p
- hsa-miR-4729
- hsa-miR-499b-5p
- hsa-miR-500b-3p
- hsa-miR-532-3p
- hsa-miR-5583-3p
- hsa-miR-5696
- hsa-miR-579-3p
- hsa-miR-6504-3p
- hsa-miR-664a-3p
- hsa-miR-664b-3p
- hsa-miR-670-3p
- hsa-miR-6807-5p
- hsa-miR-6849-3p
- hsa-miR-6884-3p
- hsa-miR-7151-3p
- hsa-miR-8485
- hsa-miR-874-5p
- hsa-miR-98-5p
